Relations of Homo sapiens CCDC144NL-AS1 in curated interaction databases, through Pathway Commons

CCDC144NL-AS1 interacts with TRIM25 (BioGRID) [PMID 29117863].